GO term: alpha-1,4-glucan glucosyltransferase (UDP-glucose donor) activity
Species: Bos taurus
Database: Gene Ontology annotations
Description: Catalysis of the reaction: [(1->4)-alpha-D-glucosyl](n) + UDP-alpha-D-glucose = [(1->4)-alpha-D-glucosyl](n+1) + H+ + UDP.
Identifier: GO:0004373
Synonyms: glycogen (starch) synthetase activity; glyucogen (starch) synthase activity
Parent terms: is a alpha-1,4-glucan glucosyltransferase (NDP-glucose donor) activity; is a UDP-glucosyltransferase activity
Aspect: molecular function
Evidence codes: IBA biological aspect of ancestor; IEA electronic annotation; ISS sequence or structural similarity

Genes annotated directly (2):
- GYS2 (glycogen synthase 2): enables, IEA; IBA
- GYS1 (glycogen synthase 1): enables, IEA; ISS; IBA
